Set: PMC3626710 F5
Species: Homo sapiens
Database: Enrichr library PFOCR Pathways 2023
Study: PMC3626710
Set type: genes read from a pathway figure of a published paper
Resource: https://pfocr.wikipathways.org/

Genes (12):
ARG1, ARG2, BST1, CBR1, FBP1, GAB1, GALT, PCM1, PGM1, PGM2, PGM3, TPI1
